Gene list: Dlx3
Species: Mus musculus (genes given as human orthologs)
Database: Harmonizome dataset JASPAR Predicted Mouse Transcription Factor Targets 2025
Description: distal-less homeobox 3. Many vertebrate homeo box-containing genes have been identified on the basis of their sequence similarity with Drosophila developmental genes. Members of the Dlx gene family contain a homeobox that is related to that of Distal-less (Dll), a gene expressed in the head and limbs of the developing fruit fly. The Distal-less (Dlx) family of genes comprises at least 6 different members, DLX1-DLX6. Trichodentoosseous syndrome (TDO), an autosomal dominant condition, has been correlated with DLX3 gene mutation. This gene is located in a tail-to-tail configuration with another member of the gene family on the long arm of chromosome 17. Mutations in this gene have been associated with the autosomal dominant conditions trichodentoosseous syndrome and amelogenesis imperfecta with taurodontism. [provided by RefSeq, Jul 2008] (NCBI Entrez Gene Database, 1747)
Link: https://ncbi.nlm.nih.gov/gene/13393
Set type: transcription factor
Association: target gene-transcription factor associations predicted using known transcription factor binding site motifs
Measurement: association by computational motif search

Genes (1744):
SPIN2B, VN1R5, SYCP3, PRAMEF7, OR8K3, OR5P2, OR4C15, ZNF34, OR8G5, PRL, CLDN34, DEFA6, OR4A16, OR5B3, RBMY1D, OR8H3, SPOP, OR5H15, TAS2R14, ALYREF, EIF1AY, IFNA7, OR14C36, MRGPRX1, MSANTD5,
TAS2R10, CWC22, OR7G2, OR2AG2, OR7D4, SSX4B, OR7E24, KRTAP4-3, OR5AC2, SLC22A9, SULT2A1, OR10AG1, CYP3A5, KLRC1, PRSS2, OR5D3, KRTAP10-11, OR14A2, TRIM5, OR4B1, OR5T2, SPATA31F1, OR4C11, OR5K4, OR5M11,
OR4K15, OR8D2, PCDHB5, SLCO1A2, OR2AP1, PMEL, TAAR8, OR5T3, OR56A3, OR2T5, LPA, FBXW12, OR5W2, CES1, OR4X2, OR4L1, NLRP4, CHIA, CCL21, HSD3B1, OR5AL1, OR4C45, OR5I1, SERPINB3, CRISP3,
OR7G1, OR5D18, TAS2R13, OR51F1, OR7A17, POTEA, VN1R4, OR4F17, CSTA, AADACL4, OR5M9, OR4C16, OR5K2, MNDA, APOBEC2, SERPINB9, CLEC2D, CD200R1, OR52N2, OR5K3, HAVCR1, OR5M1, OR10Q1, ZNF429, OR8D1,
OR11H7, OR10G9, GSDMC, PCDHA4, MS4A6A, OR2AK2, OR2H1, OR4C46, OR5AN1, OR8I2, SERPINB2, OR5L1, OR6C1, OR2T7, C5, OR13G1, OR6C3, OR6C70, PCDHA9, OR8U3, H2BC4, KRTAP13-3, TFEC, TCL1B, ZNF724,
OR8A1, GZMB, CYP2A7, OR2AJ1, IDI1, PCDHB3, RHOG, RGS18, OR8K5, CLINT1, OR11G2, OR9K2, FPR2, AADACL2, OR6C75, OR8B12, OR10H2, ASDURF, CERKL, NEUROD1, GSTM1, ADH7, CHGA, H4C15, TM9SF4,
OR10W1, PCDHB4, TMEM260, OR8U1, ZNF212, CDH19, OR6C76, DHRS7C, UGT1A7, TPP2, CATSPERE, CLCA4, OR5P3, PPT1, METTL2B, OR10X1, DEFB116, DMTF1, OR13C3, OR2F2, IDI2, OR52R1, GNG5B, OR5D14, ADAM20,
FAM9B, CYLC1, IRAK1BP1, OR10H3, OR56A4, ANXA10, OR4C12, OR5B12, MPZ, CD300LF, MAGEB5, MAGEB6, OR3A1, DSG1, PFKFB1, REG1B, PRKAB1, RCBTB2, LPIN2, ANKRD37, RMDN2, MTERF2, LDLR, CLEC4C, AKR1B10,
MBD3L5, OR10Z1, CES2, PHF11, NLRP9, TMEM225, ADD3, IL18RAP, OR10A3, MTMR2, CMC4, CDKAL1, CCDC172, OR4S2, ATP6V1H, CAPZA1, OR4D10, MSRB2, PRR23B, TRAT1, SPINK6, SCN2A, LY6S, OR2L13, OR11H4,
MPG, IL21, MAD1L1, NUDT1, KRT28, GTPBP1, GPR75-ASB3, GPR75, MMP1, MAGEA10, PZP, NBDY, OR2V2, RDH16, RNASE3, SCG2, PALLD, SERPINA3, SLC16A4, SPAM1, XIRP2, SERPINI2, ADCYAP1, OR4A15, OR7G3,
GLIPR1L1, TRIM43B, H2AB2, HOOK2, NIPSNAP3A, OR1S2, DSPP, YIPF4, OR6C6, ZNF780A, EPGN, KTN1, OR6B3, MMP27, DRGX, COX17, DDX18, ITM2C, ANKRD22, HNRNPC, OR10G6, PCDHGA11, MYRFL, OR51G1, GAL3ST3,
GTF2H2C, SLC10A2, BCLAF3, OLR1, ATP5F1B, SIRPB1, PLA2G4C, MC2R, LIPT2, PGAP1, INTU, TRIM31, LYG1, PIK3C2G, DPY30, VLDLR, HSPA9, SCPPPQ1, OR51F2, OR10D3, GRAMD1C, NHLH2, NTN1, CHRNA6, COPS3,
NOX4, CDC25A, ANGPTL3, CCNB3, RPL36AL, FSHB, ATP6V0D2, AVEN, CLEC12A, LRGUK, DTHD1, MICA, OR52N5, PHYHIPL, COX16, ZRANB1, CSN1S1, DCN, PCDHGA5, FRMPD4, KRTAP4-5, SDF2, OR10S1, DEFB105B, ZNF711,
OR51A7, HOXB4, TAS2R7, RLIG1, CSRNP3, PRMT2, TBPL2, PATE3, OR12D3, SLC26A7, PIGK, MLH3, METTL9, RPL28, STX8, IFT81, SERINC3, DEFB107A, RAB39B, KLHL24, TES, MGAM2, PNPT1, ZNF775, ARHGEF33,
OR10C1, SPATA46, AQP4, RNASEL, KRTAP4-12, SMARCAD1, COG7, ACACA, TADA2A, ATOH7, GPR22, VPREB1, AP4S1, IL11RA, PCDHGA10, H3Y2, SPATA17, VWA8, NUP160, RNFT2, OR4P4, OR1N1, STYX, MYH8, SPRING1,
POC5, DSG3, ZC3H12B, AURKB, CABIN1, OLFM4, EPC1, FOXN3, CNGB3, PFKM, ZNF474, RPAP1, CNTN3, UBXN11, OR5AS1, CXXC4, ZCCHC13, CPAMD8, SPRYD7, SLFN12L, MSTN, FAM171B, SLC39A3, TBX19, PCDHA8,
PDSS1, SAMSN1, MRPS6, NUP43, RERGL, TIMM9, SLC22A14, PRPF40B, OR8J3, SPINK9, HOOK3, LRRC39, BMP5, CORT, IQCJ, MS4A5, ASH2L, TAF9B, CLDN10, PCDHGA9, MATCAP2, H2BC13, BCL2A1, EFCAB5, OR6C2,
TMEM35B, NAT8, OR4E1, ZNF845, GBP6, MSR1, NXT2, OR4N5, SMIM18, TRIM6-TRIM34, STK31, OR10AD1, SEC62, OR56B2, ZNF652, MTFR2, GP2, NMS, TTC23, SYNPO2, CHRNA5, OR9A2, FEZF2, TAF7, EML6,
PSMC1, TAS2R4, CNGA1, LPAR6, ATP11B, ZFHX4, KRT222, HIPK4, SLC6A2, TBC1D1, L3MBTL4, SEPTIN11, PPM1K, PKD2L2, SMIM40, CDH10, CNPY4, TAF6, NDUFAF1, METTL18, TAF1B, TMEM232, OR2A12, TFEB, EIF4E,
HAO1, PLPP3, PLPPR2, FIRRM, RMP64, SLC60A2, HCFC1R1, ZKSCAN1, SLITRK1, CUL2, SH2D1B, IBSP, F13B, OSGEPL1, ARL13B, SIAH3, IMMP2L, OR13J1, ALAS2, SLC24A4, TMEM213, TNMD, DHX32, OR13C8, RBM4,
CSMD3, CACNA1D, MBNL1, LIPM, MRPL35, ST20-MTHFS, SFT2D1, LOC112694756, TENT5D, OR52N4, RNF121, MTPAP, M6PR, MMP12, OR4C6, C1QL2, XNDC1N, SERPINB6, MAB21L1, MFSD12, MPLKIP, SASS6, ACSM2B, PRTG, SIGLECL1,
FABP9, GPX1, LRRC10, OR1B1, PXT1, OR51Q1, TSHB, JAGN1, CWF19L2, SUCLG1, H2AL3, TEX13D, PTCH2, EXD2, CSPG5, UGT2A2, C1QTNF7, KRTAP15-1, MRPS33, AZIN2, EIF3M, POLE2, RPL22L1, ELL2, CCR3,
STX19, YPEL1, DYNC1I2, SKA1, MPHOSPH8, ALDH3A1, BCL2L15, AFF4, FDFT1, PPP1R14B, APBB1IP, DEFB4B, HDAC4, NMT1, KCNJ13, NCAM1, DCAKD, AGBL4, ADAM21, MED6, KRTAP13-2, OR6C65, HORMAD2, CPNE2, LURAP1L,
BOP1, VPS41, MRPL9, POLR2M, PRR11, SH3D19, CSTF2T, ST7L, MMUT, OR9H1, CLEC1B, MS4A7, ERCC5, DNA2, SERPINB12, GPR18, PHOSPHO2, ERMN, OR1J1, GXYLT1, C4BPA, POT1, POLR1A, AARS2, ARRDC3,
GNAT3, TINAGL1, SKIDA1, RLBP1, RBBP9, KCNAB1, ADAR, RNF113A, CFAP210, IL6ST-DT, GPATCH2, OR4F29, CRISPLD1, PARP16, SGPP2, YPEL5, TEX47, UPK1B, ROS1, LMOD2, ENTPD4, SPINK8, TMEM62, SECISBP2L, AASDH,
IL13RA2, DEFB110, GABRG1, CD36, TCEAL6, KIAA0408, HBS1L, USP21, BRCC3, MBD1, PMP22, OR5M3, DARS2, PHOX2B, RPAP2, ASTL, KIAA1210, PKIG, NEDD9, SLC14A2, RBMXL1, CCL23, CLPX, DEFB113, TESK2,
SYTL5, PIKFYVE, LRRC63, CYLD, MTDH, IDH1, MRPL41, OR5B21, SSBP3, OR10K1, FMR1NB, NPVF, FMO4, OR6N2, ITGBL1, KAT2B, OR2K2, REG1A, IFNB1, PCM1, PCDHGB1, MMP3, TENM4, TMEM63C, SNX4,
EPPIN, TREM1, OPN5, NKAP, KHDC1L, MCUR1, SEPTIN14, INSYN2B, HOXA3, LRRC9, IL10, SCFD1, OR13A1, ADAM28, PRDX5, SLCO6A1, ATOH1, CDK14, LARP7, PNKD, IL5RA, RAB18, KNG1, ZCWPW2, ZRANB3,
ISCA1, TMCO2, TLR8, SERPINA7, FAIM, SPCS2, OR2T35, FBXO34, SEC31A, NTNG2, TRIM40, ASPA, HEATR1, OR4D5, TSPYL4, MS4A1, ZSCAN12, DUSP22, FUZ, SLTM, KIF4B, PMEPA1, GLTPD2, CHAF1A, EVI5,
CMTR2, KLKB1, HAUS5, FIGN, PI4K2B, RSRP1, MRPS31, KLB, OPRM1, ADIPOQ, MAPK1IP1L, SUCNR1, GABRR3, SYF2, ADORA3, DMD, OR9Q2, TMIGD3, OR5AP2, GLMN, PPP4R1, TECTB, PPP2R3C, INS, FBLN7,
CABLES1, DGAT2L6, YTHDC2, PIGB, ECT2L, OR2Y1, RGS21, GPM6A, OR52E5, MYH1, AHCYL2, BCL11B, KNL1, KIDINS220, SERPINB7, RIMKLA, CTLA4, TAF5, TRIM26, FGF10, RIOK3, DDX23, LRRIQ1, SFMBT2, CXCL3,
TTL, HYAL4, CD300LG, RPL29, COX7B2, PCDHGA3, PHLPP2, PDHX, LIN7C, TBCA, AMTN, ALDH4A1, MEI4, AKAP17A, WSCD1, OR51B6, CP, BEX4, SLC38A1, ANKLE2, SLC19A1, TOMM22, DERL1, PKN1, BCHE,
OR2W3, TPST1, PCDHB9, IRF5, MRPL4, IRAG2, INTS6L, TAFA2, STRIT1, OR1J4, DCTN2, KLRB1, DAND5, VWC2L, XCL1, TEK, FYTTD1, MFSD8, ABHD18, OR8B8, SUPT4H1, LLGL1, XRN1, MAPK14, SPATA7,
DNAH5, TMEM74, CLPTM1, CABS1, PPP1R1C, RCOR1, SELENOT, DLGAP1, RASL11A, SULT1E1, ABCB7, DRD3, PKHD1L1, KLHL8, ACBD7, NAV2, ARMCX1, CENPW, MOGAT1, OTUD6B, RPLP1, PCDHB7, SPINK5, OR4F15, CCKAR,
ISOC2, FCER2, ING1, OR6K2, SEMA3A, CALM1, SLC17A6, QPCT, EPHA3, LRRC18, PTH2R, FBXO46, AADAC, COL11A2, TRIM22, IL36RN, FSTL5, SLC28A1, OR10G3, GREM2, ANXA3, ASCL4, COPB1, SGCG, ANKRD40,
GAPDH, OR52W1, FSD2, NEU3, TCHHL1, ARHGAP36, ZNF207, MED27, ARAP2, RBBP5, PTPRQ, OR2D3, TAMM41, ASB4, OR9G4, DIPK1C, ALKAL1, SLC35F6, LY96, TCP10L, RAD51B, MED30, PSTPIP2, ACADL, QRFPR,
VANGL2, ATP6AP2, OR4F6, ZNF25, COPA, POP5, MIOX, TRAPPC3L, SLC7A13, KMT5C, ART4, SYT4, COX7A2L, SMIM11, MAML2, CALB1, COL17A1, SULF1, TFAP2B, NEK4, ONECUT3, KPNA6, PRSS56, RNF141, TMEM167A,
CHD4, NALCN, OR2W1, OR4K1, CRISP1, RWDD3, TP53RK, LNX1, SEC23IP, CETN2, FLG, LSM14A, WDR36, PRRG4, NSDHL, MAPKAP1, CCDC91, SERPINA1, ARMC3, OR2T8, TMEM106B, PANK4, PSMB7, P2RY14, TMEFF2,
CDH12, OGFRL1, LPAR4, FHIT, DNAH7, UPF3B, SURF6, DNAJA1, SULT6B1, PHEX, CCDC141, ELAVL4, OR2A1, RNASEH1, GLIPR1L2, L3MBTL1, OR9G9, AOPEP, LHFPL7, OR8G3, STRC, MEPE, OPALIN, SKA2, OR4A47,
ZNF213, GLIPR1, KRTAP3-3, FLRT2, CEP128, RBM22, RNASEH2B, PRR32, MAP6, HDGF, NEDD8, OGT, CLRN1, SERPINB10, NSUN3, ATP6V0A1, CLK4, SFI1, TRIM29, FGF19, TTF2, SERPINC1, DCAF17, IL17D, STAG2,
METTL21C, TECTA, ITIH2, FAM110A, CNOT6L, LGI3, NEB, TTLL1, G2E3, SNRNP27, RPL23A, HINFP, CTNNB1, FABP2, SMIM10L2B, RNF43, TKTL1, OR10A2, CRISP2, KRT20, TM4SF4, GFRA3, COLEC10, SPOCK3, ZNF850,
SRL, FPR1, ATP13A4, E2F2, PCDHA5, ZNF280D, MEDAG, DTX2, DGUOK, SLCO4A1, CYB5B, KTI12, METTL8, SOAT1, MRPS35, KGD4, MALRD1, OR51E2, NFIB, TUT7, HIKESHI, BICDL2, PNMA8A, ACOD1, CEP20,
DNAI3, SYSRN, OR51C1, EOMES, KLHDC1, CTXN2, HLA-DOB, AARD, PCDHA10, PCDH12, PCDHGA8, OXA1L, PCP2, RETNLB, OR9Q1, BPIFA1, SCP2D1, TAS2R46, GATC, UCHL3, CCDC89, NWD2, ETV3, ATG4C, LBX1,
C1S, TRIM44, MYEF2, TAL2, MED18, OR1A2, CD40LG, KITLG, LRRTM3, MAGEB16, RNF14, SRI, DZANK1, ZDHHC18, AKR1E2, BARHL1, PSMC3IP, OBP2B, THOC1, ACE2, CXCL10, ABTB3, CATSPERH, TRAPPC6B, GSTZ1,
CD28, OR5B2, RHBDD1, TCERG1, AGAP2, SMIM17, ZNF276, LRRC19, MRPL15, MRPL16, ZNF146, PSKH1, OR9I1, SALL4, DCLK2, PIH1D1, LCE5A, PRRX1, ADGRF4, ZNF536, KCNH8, LRRC3B, LRIG3, TTC34, RIOK2,
DGKB, CENPL, STAP1, GMPR2, ZFAND6, CHD9, LUM, FBXW2, LCOR, OGN, SLC30A9, NME7, CASP1, ELMO2, DCBLD2, ZSCAN5B, AGTRAP, SUCLA2, PTPRR, LIPI, ACOT1, LIX1, MSX2, TLR1, OR6K3,
CNOT7, PSME1, SETX, BEST3, ALDH9A1, KDM4C, OR6F1, HEY1, ADPRHL1, BORCS7, MINDY4B, ABCB5, PCDHGA7, RPS28, IL36R, KCNS1, BRD3, TTYH2, MANBAL, AK9, CEP70, BCAS2, ASCL3, IQCB1, MACC1,
DPPA4, SENP2, FGFR1, NDUFA7, BRS3, ZNF233, APEX2, FETUB, LMO3, FGL1, SUPT6H, ENAM, GJA5, SLC4A10, PIK3CG, OR2A14, RB1CC1, APOLD1, FOXC2, SLC48A1, SMPX, GBP2, GRAMD2B, LOC107987479, DDX59-AS1,
PSMB2, ZNF839, RAB33B, ELP2, COX5B, JARID2, PLAC8, MKNK2, KIF3B, POLR3C, MAT2B, FAM50B, RNF111, LRPAP1, RHEBL1, PLSCR1, PDCL3, LMTK2, ANGEL2, TXNL4A, TFDP2, TK2, CCNC, IFNK, RBM8A,
JMJD1C, MEIOB, SETD1B, GTPBP10, WDR20, CEP44, HACD2, DENND4C, NEMF, RNF7, GMNC, F9, ZSCAN26, SEPSECS, FBXO8, FKTN, PCDHB6, NANOS1, FUCA1, LIPH, GPR52, ZMAT2, OR2A2, RHOXF1, AUNIP,
PCDHB15, ACMSD, GGACT, TLR3, S100G, DAD1, GC, GPX6, EEF1AKMT4-ECE2, VEGFD, FOXN2, PCDH20, BACC1, EFCAB10, CD247, SOS1, PNO1, HNMT, PLD3, OR5D16, MCTS1, KLHL5, CCL27, ALPK3, ENDOG,
ZNHIT6, CEACAM18, PARP4, GLMP, GEMIN2, CASK, ANXA7, TAS2R42, DDX56, MICU3, ORMDL2, FGF7, TNFSF4, RNF32, PLXNA2, RNF133, TMEM70, GIMAP4, CLCC1, RPP38, NOL3, OR4K5, OR4K2, CCL2, MFF,
TSG101, LMAN1, AGTR1, ENPP5, FOXQ1, SLC22A16, IZUMO1, IL1RAPL1, CHORDC1, PTPRD, FAM124A, BBS4, SCN10A, MRPL1, CLDN20, RGS20, CFAP52, ASB5, PROC, FMO1, OR51E1, ARID1B, SPART, WASHC3, CPAP,
TYW2, EPB41L5, GDPD4, AIDA, NUF2, TMX1, IFNE, GALNT5, CCDC90B, IL23R, PMCH, MPP4, SP8, SEC23A, DMGDH, MRPL45, UQCRC2, TBC1D31, ITGAL, NLRP14, EVI2A, EVI2B, PCNP, DDI1, MPC1,
ZNF655, SNRPD2, MND1, DCK, DCX, OR8B3, CHIC1, CTSO, IGSF6, TEFM, ITGA10, TRAPPC5, PSMG4, PATE4, POLN, PLET1, TMEM207, DNAJC10, CXCR5, PTAR1, KRTAP5-11, RINL, HS3ST5, SVIP, LIG4,
SNRPB2, CDON, EIF4ENIF1, TRIM24, DNAJC25, SCN3A, ZNF217, SLC51B, TMEM45A, UQCRB, SLC19A3, TMEM8B, HOXD11, OR6B1, MMRN1, SEC16B, POLR1E, DHRS9, MELK, ABCA7, LRRC66, BRI3BP, GUCY2C, HDHD2, HAUS2,
HAUS3, OR5F1, LZTFL1, EPHX4, DSG4, CALN1, DMAP1, ADGRG4, PRODH2, IFT74, SDR9C7, OR1I1, MED24, HABP4, PMPCB, PPP1R15B, NDUFS8, LIPF, PCDHA1, KIT, ARF4, EEF2K, CXCL17, MTMR6, TOP3B,
GJD4, CCR5, ZFP2, ABHD13, TRIP13, UGT2A1, SPRY1, PHF10, CEP43, PATJ, VXN, H2BC26, DRC9, TRIML2, VPS13B, RAB6A, SEL1L2, HOXA5, TMEM33, OR14J1, NR5A2, KBTBD7, ARL9, ARL13A, FGB,
SNCAIP, EBPL, CCDC107, P2RY12, XRRA1, DDI2, EME1, CLRN3, IL22, PRKCSH, RBFOX1, RAD21L1, MIA3, ALG9, GMDS, TMX2, CYP2J2, PIK3R4, REEP2, CCNI, KCTD5, KCNK10, OR51I1, TRMT10C, NLRP5,
POLR1B, BTBD16, FOCAD, SH3GL2, DSCAM, CHD7, TRPC5OS, QRSL1, LMBRD2, NT5M, CPSF7, TTLL9, RTN4IP1, NAA15, NDUFA5, ASPN, MED19, APTX, HEXIM2, TCP1, BLZF1, DPEP2, BTLA, NDST4, UGT1A3,
ADCK1, PI15, PGBD1, MED28, ABCC2, PSMA6, MBL2, OR2A25, RRAGB, SLC25A15, CCNT1, OR2L8, SASH1, GINS3, SOCS6, IL7R, CLVS1, TRMT13, METAP1, DTD1, SPCS3, CNNM1, GBP5, POGLUT2, CCN6,
FHIP2A, H2AP, CBY2, H3-4, DORIP1, SPMIP1, SPMIP11, BHMT, POC1A, MLXIPL, PLCL1, SERPINA2, PIANP, FBXO38, MORC3, TMEM59, IPO7, PLS1, DHRS7, CLEC16A, CPB1, TPM3, UFC1, ZNF597, FGFRL1,
ING5, SGK1, RABEPK, FOXK2, LSM10, CNOT10, OR52E2, GPCPD1, OR2T1, YIPF6, MINDY1, H1-6, ITGA4, MOBP, MARS2, HERC4, FAM111A, IL1A, MKRN2, OMD, ACSM4, NUTM2F, GPR141, ZC3H8, INPP5K,
USH2A, CDC14A, SNX15, FXYD4, NPR2, VEGFA, RSPH3, TBC1D22B, DCP1B, KATNA1, F8A1, GYPC, OGG1, NUP210L, PLXDC2, CPXCR1, NEK1, COLEC12, EIF2AK1, KLHL32, MTCL3, SMPDL3A, NPHP1, TLR7, PCCA,
ENKUR, ACYP2, TGDS, PUM3, ATP5PO, SHLD2, TMEM217B, FAM237A, LRTM3, HAGH, GPRC6A, RBPJL, KLHL14, IGIP, RGS1, HMBS, FANCL, PLA2G12A, AICDA, SAMD3, LRRK2, ANP32B, BAHCC1, NIF3L1, BCL2L2,
LAPTM4A, NUTM1, POM121L12, GJE1, PCTP, NUFIP2, TRMT2B, OR6C74, ZKSCAN8, TBC1D23, FUNDC2, SLC5A3, UBD, NAT10, AGBL3, MYNN, KLHL23, POLK, MAP4K5, HOXB7, BLOC1S5, TDO2, SPPL2A, ATG16L1, LARP4,
URB1, STC1, GCC2, TGFBR1, MYCT1, C1GALT1C1, LRRC2, PHKG2, FABP4, GRIA2, TFPI2, PSMC2, MED7, TOMM20L, FABP1, EXO1, ZNF329, DNAJC2, PCDHA3, EIF4A2, TRIM69, TRIM67, PRPS1L1, UBXN4, MTFMT,
EID3, TIMM10, KIAA0586, LAMA2, F8, GAPT, TTR, PELI1, CYP4F2, COMMD5, ZNF77, PRUNE1, FAM90A19, MZB1, GOLGA8G, HLA-DMB, CRCP, C8B, ZCCHC12, CT45A10, SNAPC5, AP4B1, PREPL, DEFB118, FAM53C,
CLCA1, ASL, NDUFAF6, OR10G2, TPO, BOLA1, DCLRE1B, KDM5D, MRPL24, MYSM1, ACTR8, ZWILCH, SLCO1B1, COX11, PER1, RBM3, GPR21, SWI5, FDPS, CACNA1E, DCUN1D1, PCDHB1, DDB1, KRTAP27-1, LCLAT1,
USP25, RNF212, LYRM2, SPAG16, CLTA, AGA, SACS, STXBP4, TLR6, USP48, H2AC21, CSTPP1, SMIM13, TPGS1, MGST3, KRT27, DEPDC1B, VPS72, TMEM35A
